Organism: Homo sapiens
Source: Harmonizome dataset HMDB Metabolites of Enzymes
Set type: metabolite
Association: protein-metabolite associations by manual literature curation
Measurement: association by literature curation

Genes (108):
AKAP13 DGKA PRKCG ARHGEF28 PLCB1 KSR2 VAV3 DAGLA PNLIPRP2 AWAT2 ROCK1 DEF8 PLCH1 PRKCB PRKD3 GAL3ST1 PNLIPRP1 CDC42BPB PCYT1A PLPP2 ARHGAP45 PRKCD PRKCQ DGAT1 DGKK
PLCE1 ARHGEF2 AGK PNLIPRP3 UNC13A CDC42BPA PRKCH DGAT2 ROCK2 PLCB2 MOGAT2 CEL LIPF ARHGAP29 PRKD1 TRPC3 UNC13C PRKCE UNC13B PLCD4 PRKD2 PRKCI PLCD1 PLCZ1 LPL
MOGAT3 VAV2 RASGRP2 DGKB TRPC7 LIPE PLCB3 DGKH MYO9B CDS1 CDIPT PITPNM1 KSR1 PLEKHM3 STAC3 PLEKHM1 DGAT2L6 TRPC6 PLCG2 DGKG RASGRP1 CDS2 PLPP3 PNPLA2 GMIP
SLC27A1 PRKCZ PRKCA RASSF1 PNPLA3 DGKQ PLCB4 PGS1 PNLIP PLPP1 DAGLB BRAF PNPLA4 LIPG SGMS1 PLCH2 CDC42BPG PLCD3 RASGRP4 DGKE ARAF CIT DGKD LIPC SGMS2
RAF1 PLCG1 CHPT1 AWAT1 MOGAT1 TNS2 RAPGEF2 DGKI

Gene set: DG(20:3n6/0:0/22:5n6)
Link: http://www.hmdb.ca/metabolites/HMDB56325
